Monkeypox
Homo sapiens, Enrichr library Rare Diseases AutoRIF ARCHS4 Predictions

Set type: genes associated with a disease
Resource: https://amp.pharm.mssm.edu/geneshot/

Genes (200):
HCK, CMPK2, IL1RN, PLEKHO2, GAK, DHX58, ANXA11, GRINA, AMPD3, C2, SLC2A6, IRF5, VASP, IL4R, CD14, NR1H3, CTSD, CSF1R, IFI30, IER3, GRN, NFKBIE, CYBA, EHD1, OAS1,
CD40, CEBPB, ARAP1, RHOG, CH507-9B2.1, MAPKAPK2, TICAM1, ITGAX, ADA2, MYO9B, TCIRG1, OAS2, SOCS3, TRAF1, PLAUR, ACP2, CCR5, RELB, HLA-E, LYN, PTPN6, MOB3C, PFKFB3, LAMP1, NOD2,
TMBIM1, LILRB2, HLA-A, CD4, CTSH, GPR84, NINJ1, PARP10, SIGLEC9, RAB7B, NFKB2, SHFL, PILRA, ADORA2A, ZC3H12A, STAT6, RAB35, SIGLEC1, LAPTM5, STXBP2, SLAMF1, CYP27A1, MAN2B1, SECTM1, PLEKHO1,
CREG1, LILRB1, IRF9, HK3, TNFRSF1B, EHBP1L1, SQOR, NFKB1, MGAT1, APOBR, ARRB2, IRF7, IFNGR2, CHMP4B, LILRA6, CYTH4, CCR1, LITAF, MVP, IFI35, ZNFX1, PIK3R5, C1QC, THEMIS2, SLC15A3,
STAB1, TNFRSF14, CXCL16, MX2, ACSL1, SLAMF7, FLVCR2, PTPN1, TYROBP, RIPK1, CD274, PIK3AP1, LAP3, CCRL2, STX11, TLR2, SOCS1, EMILIN2, MMP19, TNFAIP2, IL10RA, LILRB5, IFIT3, PARP12, TAP1,
LILRB4, SLC43A2, HCLS1, GRAMD1A, FURIN, ICAM1, RNF19B, NCF2, BCL3, SBNO2, TNIP1, FCER1G, ABCD1, CTSB, TRIM25, TOM1, GBP2, IRF1, GAA, GNAI2, SPI1, CD68, HELZ2, APOL3, OGFR,
ELF4, LGALS9, PLEKHM2, SH3BP1, PPM1M, NCF1, SIRPA, CAPG, TLR8, CTSZ, NPL, IL15RA, RPS6KA1, RAPGEF1, MYO1G, STAT5A, ATF5, HLA-B, PRKCD, FCGRT, TMEM127, GMIP, LILRB3, MSC, NUCB1,
TGFB1, CYTH1, OASL, C3AR1, SPHK1, CTSS, ELL, MMP9, EFHD2, CD163, PIM3, TYMP, PPP1R18, AP5B1, IFIH1, OSCAR, SRC, UNC93B1, VAV1, C1QA, IL27, FTL, PSAP, RAB20, GPR132
